Gene list: small uterus
Species: Mus musculus (genes given as human orthologs)
Database: Harmonizome dataset MPO Gene-Phenotype Associations
Description: reduced size of the female muscular organ of gestation (Mammalian Phenotype Ontology, MP_0002637)
Link: http://www.informatics.jax.org/searches/Phat.cgi?id=MP:0002637
Set type: phenotype
Association: gene-phenotype associations from phenotyping studies of knockout mice
Measurement: association by various assays depending on phenotype

Genes (49):
LHCGR, FANCL, LBR, FSHR, KL, CRTC1, CENPB, APC, UBE3A, MARK2, CDK2, KISS1R, VDR, LEPR, SP4, CDKN1C, GNRHR, FSHB, NHLH2, PROKR2, POSTN, EGR1, CFTR, LHX9, ACVR2A,
BMAL1, GNRH1, CYP27B1, NPC1, LHX3, CGA, TRIM25, ARID5B, FANCC, TP63, CYP19A1, NPR2, PAX8, RBMS1, LHB, ESR1, SGPL1, HMGA2, KISS1, VGF, WNT7A, CYP7B1, LMX1A, WHRN
